Relations of Homo sapiens TMEM59L in curated interaction databases, through Pathway Commons

TMEM59L interacts with A4GNT (BioGRID) [PMID 33961781]; ABHD14A (BioGRID) [PMID 33961781]; ATP1B4 (IntAct/BioGRID) [PMID 26186194, 28514442, 33961781]; CD1A (BioGRID) [PMID 33961781]; CD1E (IntAct/BioGRID) [PMID 28514442, 33961781]; CD3E (BioGRID) [PMID 33961781]; CDH5 (BioGRID) [PMID 33961781]; CEACAM8 (BioGRID) [PMID 33961781]; CHRNB4 (BioGRID) [PMID 33961781]; CHRNE (BioGRID) [PMID 33961781]; CORT (BioGRID) [PMID 33961781]; CRLF2 (BioGRID) [PMID 33961781]; CST8 (BioGRID) [PMID 33961781]; DDX39A (BioGRID) [PMID 32393512]; DKKL1 (BioGRID) [PMID 33961781]; GABRA3 (IntAct/BioGRID) [PMID 28514442, 33961781]; GINM1 (BioGRID) [PMID 26186194, 33961781]; HFE (BioGRID) [PMID 33961781]; HLA-DRA (BioGRID) [PMID 33961781]; HTR3A (IntAct/BioGRID) [PMID 28514442, 33961781]; HTR3C (BioGRID) [PMID 33961781]; IFNE (BioGRID) [PMID 33961781]; IL20RB (BioGRID) [PMID 33961781]; ITM2B (IntAct/BioGRID) [PMID 26186194, 28514442, 33961781]; LRRC52 (BioGRID) [PMID 33961781].
TMEM59L interacts with MCOLN3 (IntAct/BioGRID) [PMID 26186194, 28514442, 33961781]; MPPE1 (IntAct/BioGRID) [PMID 28514442, 33961781]; MUC1 (IntAct/BioGRID) [PMID 28514442]; NRSN1 (BioGRID) [PMID 33961781]; PCDHB1 (BioGRID) [PMID 33961781]; PCDHGB4 (IntAct/BioGRID) [PMID 28514442, 33961781]; POMK (IntAct/BioGRID) [PMID 32707033]; SCGB2A2 (IntAct/BioGRID) [PMID 28514442]; SFTPC (BioGRID) [PMID 33961781]; SGCA (BioGRID) [PMID 33961781]; SMARCA2 (BioGRID) [PMID 31753913]; ST14 (BioGRID) [PMID 33961781]; TMEM59 (BioGRID) [PMID 33961781]; TNFSF18 (BioGRID) [PMID 33961781]; TNFSF8 (BioGRID) [PMID 33961781]; YAP1 (IntAct/BioGRID) [PMID 35044719].